Organism: Mus musculus (genes given as human orthologs)
Source: Harmonizome dataset Allen Brain Atlas Adult Mouse Brain Tissue Gene Expression Profiles
Set type: tissue
Association: gene-tissue associations by differential expression of gene across tissues
Measurement: gene expression by in situ hybridization

High expression (226):
TCERG1, SYDE2, ZNF189, PPWD1, LMO1, PAPOLB, MYBPH, CD300LF, WNT3A, CCDC154, SLC10A1, CLDND2, CPA3, CFAP206, OTOP3, NGFR, NINL, ZNF444, TMEM217, PARP4, CNNM3, TNNI1, TMEM120A, LHX6, PLEC,
EDN1, INSYN2A, FLJ22184, GPRASP1, CUZD1, UNC13D, SOWAHD, IL17A, TRIQK, PARP3, ADGRF4, MAGI3, ACER3, MYO1G, MTERF1, GBX1, MRGPRX2, ELFN1, PRRT4, BOLL, RAD54L2, OCM, TRIM26, MEGF10, MRPL46,
MMP12, SDK1, GPR119, KRT15, TNFAIP3, MED29, ARHGAP45, TACR1, ODAPH, UFL1, C19orf38, S100G, MRPL52, SEMA3C, PRSS46P, NR1I3, CERS4, CEP63, PTF1A, KPRP, TXNDC8, TMEM65, IFFO2, FSAF1, NANOS1,
TMEM39B, PHYHIPL, TMEFF2, MYH3, PSAPL1, FLOT1, KLHL10, ENGASE, PRND, SCN5A, PCDHGA3, GP1BB, TAC3, HEXB, SPATA9, DNAI1, BCAP29, MARVELD2, MRPS16, CGA, B4GALT2, MYL6B, TMEM52, TACR3, MED28,
RAVER1, TECTA, SLC3A1, DRD5, UMPS, SSTR1, HTR7, TP73, ALK, IL31RA, TSR2, YRDC, LOC728637, ALOX5, SLC34A3, MTCH1, VAMP2, DEUP1, BTC, CNTNAP2, NELFB, HHIPL1, WDPCP, F2RL1, TNF,
PPIF, ADCY4, LRRC25, BNIPL, PIGM, ALDH3B1, C3orf38, PBX3, KLK12, CD200R1, FSTL5, PNMT, OR5AR1, PIK3R2, RIOK2, ARFGAP2, LMTK3, EEFSEC, PEX5, TBC1D16, PAX1, C11orf52, RALA, QTRT2, HIGD1C,
GFOD2, PMEL, KIZ, OR10V1, PATE2, OTUD7B, CSE1L, FLVCR2, SLC25A53, PTGS1, NUDC, METTL16, GPR152, DHX30, GET3, RAB3B, AMDHD1, NTRK1, OSTM1, AIFM1, USP20, AZI2, GOLGA7, CCDC25, VWC2L,
DDB2, CD5, STAR, NUSAP1, ITGAL, BROX, NCAPH, MPZL1, NYX, CAV3, KLHL5, ERH, SCLY, CDC42EP2, TTC3, SLC39A2, BPIFB3, DLAT, CHD5, RBM41, KLHL11, MRM2, TSGA10IP, CDH4, TRAPPC2L,
F8, SVOPL, HSBP1, RAD17, SLCO4C1, LHFPL4, TPMT, RPL10, KAZN, SPIN1, RMI1, TBPL2, DISC1, CLPB, TPGS1, RXFP2, CLDN8, CNFN, CNTN1, GRPR, RBM11, SPATA6, SDHC, MBTPS2, LBR,
ATP9A

Low expression (339):
OSTN, C12orf71, NUP133, TERF2, ABCG8, KDM4C, CASP8AP2, PCBD2, VAMP5, LRRC71, SLC7A13, SH2D4B, UBQLN3, SCGB3A1, PIGC, AMER3, NID1, MGME1, UAP1L1, PLEK, TTC38, PGC, GFRAL, CEBPG, RHOF,
FSIP1, RNF144A, XRRA1, IL1R2, SMOC2, KLHL34, USP35, PCDHAC1, OR6K2, TBC1D8B, NIPAL1, ICMT, DAO, DNASE1L1, CD3G, FAM8A1, C11orf97, GIPC2, BICC1, CHTF18, DPM2, PRDM5, CIB4, TVP23B, SNRNP35,
PTRHD1, MCM2, TBX22, NBEAL2, HAO2, H3C15, IL12RB2, MUC20, RABGAP1, IL11RA, SLC2A2, MPZL3, EEF1D, IFT43, FANCM, ZDHHC16, KCNU1, TGS1, LOC101928761, ASB5, COL5A3, SNN, GPR87, LRRD1, SERPINB9,
BHLHE23, NTRK3, SPECC1, TMEM95, VSTM4, ARHGAP32, PTX4, PCDHGB1, CEP57, VSIG10, TMEM45B, ZPLD1, CIMIP4, ZNF652, HECW1, KCTD21, ZNF519, DNAH2, ZBTB4, OR2C1, MYB, TEKT5, PDP2, CFLAR, TAF12,
SPTSSB, CCDC28B, BEST1, SPEF1, DAND5, MED22, REC114, PSMC2, ARFIP1, OSBPL1A, ETFB, RNF222, ECM2, FTH1, BMAL1, TYMP, RIN3, KCNJ3, LOC152586, PSME3, TNKS2, ADGRV1, INTU, RHPN1, FSIP2,
FPGT, COL4A5, CIB3, SH2D4A, CFAP97, RBPJ, SLC35D1, CASP2, DNAJC5G, FOXC1, MYSM1, CASQ1, EHMT1, ATP7B, WFIKKN1, FBXW8, TMEM171, MBD2, LEPR, SPRR1A, C4orf17, PPFIBP2, SH3PXD2A, CCDC97, TESK1,
PIN1, ANXA11, EPC2, OSR1, CCDC90B, USP53, ZNF446, SARM1, NMNAT1, TMPRSS11E, FBXO27, PAK1IP1, UTP3, SHOC1, TMEM150C, NSUN6, GPR179, NDUFAF2, TSACC, REL, E2F4, NID2, CRBN, UBXN11, LOC100506944,
EP300, RFX6, ARID5A, RCOR2, SLC22A2, INTS11, IQUB, EPHB3, BACH2, NKAIN3, NOTCH2, PCGF3, CAVIN4, MTFP1, ADAMTS12, CFAP221, VHL, ZNF286A, ARHGAP17, PRODH2, SOWAHB, LILRB3, GSDMA, AARD, C8orf76,
DOCK7, B3GNT7, LOC102723899, CBLIF, CD300LD, ICAM2, KCNH7, HEMK1, SLC25A46, RDH16, UBE2E1, BCL2A1, SMO, CYS1, ACKR4, KLHL38, ATM, CDK6, PROM2, CRKL, CCDC78, WNT6, RECQL5, CNTLN, GLIS3,
MAP3K8, PRKAA2, PBXIP1, JAK3, STK36, HSD17B14, VEPH1, PCGF5, PRR23A, BRD10, ARRDC2, MAST4, CYP2C18, CHMP2B, KCP, RRAD, ASCC1, FAM174A, MAPK15, MAGEB5, CDC26, SLC16A9, BYSL, ETS1, CD34,
C1QTNF9B, ALG1, CNPY1, OR52B2, PHF5A, BLZF1, PDPN, DNAAF3, S100A4, SCAMP4, CA5B, LGI4, CCDC180, GBP6, CTF1, PTPRA, VPS13B, NOL4, JRKL, CCDC38, PPP3CC, GK5, PYCR1, CHEK2, ZC4H2,
FLNA, LAMTOR3, FAM185A, TBC1D12, FCRLA, ZNF711, ACTL7B, TRAF3, PCSK2, ITGA8, IFT54, ISM1, CSNK1G3, MEP1B, VPS13A, WDTC1, CTLA4, HDHD3, PSMC3, STK38L, OXNAD1, HECW2, TSGA10, TMEM181, MYOF,
OR4B1, XCL1, CLYBL, MAEL, VSX1, MAPKAPK3, HERPUD2, C2orf76, ABCA6, MYO1E, RHOJ, CLEC18B, FCHO2, PIKFYVE, PLXDC1, MGAT4B, MPL, AIFM3, CLEC16A, CDHR4, DMXL1, CENPU, KAT8, CYP4F2, LTC4S,
NCF4, B3GNT4, SLC7A7, HEXIM2, RNF41, DNA2, DNAAF6, C8orf74, ABCB4, TRMT44, ERICH3, RNF112, GJB5, HYLS1

Set: substantia innominata/basal nucleus
